# SPI1 (Spi-1 proto-oncogene) (part 14 of 15)

Organism: Homo sapiens
Source: GTRD 20.06
Method: at least one ChIP-seq meta-cluster of the factor in the promoter, -1000 to +100 bp from the transcription start site

Bound genes, continued:
RPL7AP82, RPL7AP83, RPL7AP9, RPL7L1, RPL7L1P1, RPL7L1P12, RPL7L1P2, RPL7L1P21, RPL7L1P8, RPL7L1P9, RPL7P10, RPL7P12, RPL7P13, RPL7P16, RPL7P17, RPL7P18, RPL7P22, RPL7P23, RPL7P24, RPL7P25, RPL7P28, RPL7P29, RPL7P3, RPL7P33, RPL7P35,
RPL7P40, RPL7P44, RPL7P45, RPL7P47, RPL7P50, RPL7P51, RPL7P52, RPL7P54, RPL7P60, RPL7P7, RPL8, RPL8P5, RPL9, RPL9P10, RPL9P11, RPL9P12, RPL9P14, RPL9P16, RPL9P17, RPL9P18, RPL9P2, RPL9P20, RPL9P22, RPL9P24, RPL9P26,
RPL9P28, RPL9P3, RPL9P33, RPLP0, RPLP0P10, RPLP0P12, RPLP0P2, RPLP0P4, RPLP0P6, RPLP0P8, RPLP1, RPLP1P10, RPLP1P13, RPLP1P3, RPLP2, RPLP2P1, RPLP2P4, RPN1, RPN2, RPP14, RPP21, RPP25, RPP25L, RPP30, RPP38,
RPP38-DT, RPP40, RPPH1, RPPH1-2P, RPRD1A, RPRD1B, RPRD2, RPRM, RPRML, RPS10, RPS10-NUDT3, RPS10P1, RPS10P11, RPS10P12, RPS10P14, RPS10P23, RPS10P24, RPS10P3, RPS10P5, RPS10P8, RPS11, RPS11P1, RPS11P4, RPS12, RPS12P10,
RPS12P12, RPS12P13, RPS12P15, RPS12P18, RPS12P20, RPS12P28, RPS12P29, RPS12P31, RPS12P7, RPS13, RPS13P7, RPS13P8, RPS14, RPS14P1, RPS14P6, RPS15, RPS15A, RPS15AP1, RPS15AP11, RPS15AP12, RPS15AP16, RPS15AP18, RPS15AP19, RPS15AP20, RPS15AP21,
RPS15AP22, RPS15AP23, RPS15AP29, RPS15AP3, RPS15AP30, RPS15AP31, RPS15AP32, RPS15AP36, RPS15AP37, RPS15AP4, RPS15AP6, RPS15P2, RPS15P6, RPS16, RPS16P1, RPS16P2, RPS16P3, RPS16P6, RPS16P8, RPS17, RPS17P1, RPS17P10, RPS17P12, RPS17P13, RPS17P6,
RPS17P7, RPS18, RPS18P1, RPS18P10, RPS18P11, RPS18P14, RPS18P2, RPS18P3, RPS18P4, RPS18P5, RPS18P7, RPS18P8, RPS19, RPS19BP1, RPS19P1, RPS19P2, RPS19P5, RPS2, RPS20, RPS20P15, RPS20P17, RPS20P20, RPS20P25, RPS20P28, RPS20P29,
RPS20P31, RPS20P9, RPS21, RPS21-DT, RPS21P7, RPS23, RPS23P3, RPS23P5, RPS23P8, RPS23P9, RPS24, RPS24P4, RPS24P5, RPS25, RPS25P10, RPS25P3, RPS25P7, RPS26, RPS26P19, RPS26P21, RPS26P22, RPS26P23, RPS26P24, RPS26P30, RPS26P46,
RPS26P48, RPS26P59, RPS26P9, RPS27, RPS27A, RPS27AP14, RPS27AP19, RPS27AP3, RPS27AP4, RPS27AP6, RPS27L, RPS27P18, RPS27P22, RPS27P26, RPS27P28, RPS27P30, RPS27P5, RPS28, RPS28P5, RPS29, RPS29P10, RPS29P14, RPS29P22, RPS29P25, RPS29P4,
RPS29P6, RPS2P1, RPS2P10, RPS2P14, RPS2P18, RPS2P28, RPS2P29, RPS2P3, RPS2P32, RPS2P33, RPS2P36, RPS2P37, RPS2P38, RPS2P39, RPS2P40, RPS2P45, RPS2P46, RPS2P49, RPS2P53, RPS2P54, RPS2P55, RPS2P6, RPS2P8, RPS3, RPS3A,
RPS3AP10, RPS3AP12, RPS3AP14, RPS3AP18, RPS3AP19, RPS3AP20, RPS3AP21, RPS3AP23, RPS3AP28, RPS3AP32, RPS3AP34, RPS3AP36, RPS3AP42, RPS3AP43, RPS3AP47, RPS3AP49, RPS3AP55, RPS3AP8, RPS3AP9, RPS3P2, RPS3P4, RPS3P5, RPS3P7, RPS4X, RPS4XP11,
RPS4XP12, RPS4XP14, RPS4XP16, RPS4XP18, RPS4XP4, RPS4Y1, RPS5, RPS5P2, RPS5P4, RPS5P5, RPS5P8, RPS6, RPS6KA1, RPS6KA2, RPS6KA2-IT1, RPS6KA3, RPS6KA4, RPS6KA5, RPS6KB1, RPS6KB2, RPS6KC1, RPS6KL1, RPS6P1, RPS6P10, RPS6P11,
RPS6P16, RPS6P17, RPS6P21, RPS6P22, RPS6P23, RPS6P26, RPS6P8, RPS6P9, RPS7, RPS7P1, RPS7P10, RPS7P12, RPS7P3, RPS7P7, RPS8, RPS8P4, RPS8P9, RPS9, RPSA, RPSAP11, RPSAP13, RPSAP16, RPSAP22, RPSAP25, RPSAP27,
RPSAP28, RPSAP29, RPSAP31, RPSAP35, RPSAP36, RPSAP40, RPSAP42, RPSAP46, RPSAP47, RPSAP48, RPSAP52, RPSAP53, RPSAP54, RPSAP6, RPSAP64, RPSAP70, RPSAP72, RPSAP74, RPTN, RPTOR, RPUSD1, RPUSD2, RPUSD3, RPUSD4, RRAD,
RRAGA, RRAGAP1, RRAGB, RRAGC, RRAGC-DT, RRAGD, RRAS, RRAS2, RRBP1, RREB1, RRM1, RRM2, RRM2B, RRM2P2, RRN3, RRN3P1, RRN3P3, RRP1, RRP12, RRP15, RRP1B, RRP36, RRP7A, RRP7BP, RRP8,
RRP9, RRS1, RRS1-DT, RSAD1, RSAD2, RSBN1, RSBN1L, RSC1A1, RSF1, RSKR, RSL1D1, RSL24D1, RSL24D1P3, RSPH1, RSPH1-DT, RSPH14, RSPH3, RSPH4A, RSPH6A, RSPH9, RSPO2, RSPO3, RSPRY1, RSRC1, RSRC2,
RSRP1, RSU1, RTBDN, RTBDN-AS1, RTCA, RTCB, RTEL1, RTEL1-TNFRSF6B, RTEL1P1, RTF1, RTF2, RTKN, RTKN2, RTL10, RTL3, RTL5, RTL6, RTL8A, RTL8B, RTL8C, RTL9, RTN1, RTN2, RTN3, RTN4,
RTN4IP1, RTN4R, RTN4RL1, RTN4RL2, RTP2, RTP3, RTP4, RTP5, RTRAF, RTTN, RUBCN, RUBCNL, RUFY1, RUFY1-AS1, RUFY2, RUFY3, RUFY4, RUMY1, RUMY2, RUNDC1, RUNDC3A, RUNDC3B, RUNX1T1, RUNX2, RUNX3,
RUSC1, RUSC1-AS1, RUSC2, RUSF1, RUSF1-DT, RUVBL1, RUVBL1-AS1, RUVBL2, RWDD1, RWDD2A, RWDD2B, RWDD3, RWDD3-DT, RWDD4, RXFP1, RXFP2, RXFP3, RXFP4, RXRA, RXRB, RXRG, RXYLT1, RXYLT1-AS1, RYK, RYR1,
RYR2, RYR3, S100A1, S100A10, S100A11, S100A12, S100A13, S100A14, S100A15A, S100A16, S100A2, S100A3, S100A4, S100A5, S100A6, S100A7, S100A7A, S100A7P1, S100A8, S100A9, S100B, S100P, S100PBP, S100Z, S1PR1,
S1PR2, S1PR3, S1PR4, S1PR5, SAA1, SAA2, SAA2-SAA4, SAA3P, SAA4, SAAL1, SAC3D1, SACK1A, SACK1A-AS1, SACK1C, SACK1D, SACK1E, SACK1F, SACK1G, SACK1H, SACM1L, SACS, SACS-AS1, SAE1, SAFB, SAFB2,
SAG, SAGE1, SAILR, SALL1, SALL2, SALL3, SALL4, SALL4P3, SAMD10, SAMD11, SAMD12, SAMD13, SAMD14, SAMD15, SAMD3, SAMD4A, SAMD4B, SAMD5, SAMD7, SAMD8, SAMD9, SAMD9L, SAMHD1, SAMM50, SAMM50P1,
SAMMSON, SAMSN1, SAMSN1-AS1, SAMTOR, SANBR, SAP130, SAP18, SAP18P1, SAP30, SAP30-DT, SAP30BP, SAP30BP-AS1, SAP30L, SAP30L-AS1, SAPCD1, SAPCD2, SAR1A, SAR1B, SARAF, SARDH, SARM1, SARNP, SARS1, SARS2, SART1,
SART3, SASH1, SASH3, SASS6, SAT1, SAT1-DT, SAT2, SATB1, SATB2, SATB2-AS1, SAV1, SAXO1, SAXO2, SAXO3, SAXO4, SAXO5, SAXO6, SAYSD1, SBDS, SBDSP1, SBF1, SBF1P2, SBF2, SBF2-AS1, SBK1,
SBK3, SBNO1, SBNO1-AS1, SBNO2, SBSN, SBSPON, SC5D, SCAANT1, SCAF1, SCAF11, SCAF4, SCAF8, SCAI, SCAMP1, SCAMP1-AS1, SCAMP2, SCAMP3, SCAMP4, SCAMP5, SCAND1, SCAND3, SCAND3-AS1, SCAND3P1, SCAP, SCAPER,
SCARA3, SCARA5, SCARB1, SCARB2, SCARF1, SCARF2, SCARNA11, SCARNA12, SCARNA13, SCARNA15, SCARNA16, SCARNA17, SCARNA18B, SCARNA2, SCARNA21, SCARNA3, SCARNA7, SCARNA9, SCART1, SCAT1, SCAT2, SCAT8, SCCPDH, SCD, SCD5,
SCEL, SCFD1, SCFD2, SCG2, SCG3, SCG5, SCG5-AS1, SCGB1A1, SCGB1D2, SCGB1D4, SCGB2A1, SCGB2A2, SCGB3A1, SCGB3A2, SCGN, SCHIP1, SCIMP, SCIN, SCIRT, SCLT1, SCLY, SCMH1, SCMH1-DT, SCML1, SCML2,
SCML4, SCN10A, SCN11A, SCN1A, SCN1B, SCN2A, SCN3A, SCN3B, SCN4A, SCN4B, SCN5A, SCN7A, SCN8A, SCN9A, SCNN1A, SCNN1B, SCNN1D, SCNN1G, SCO1, SCO2, SCOC, SCP2, SCP2D1, SCPEP1, SCRG1,
SCRIB, SCRN1, SCRN2, SCRN3, SCRT2, SCTR, SCTR-AS1, SCUBE1, SCUBE1-AS1, SCUBE2, SCUBE3, SCX, SCYL1, SCYL2, SCYL2P1, SCYL3, SDAD1, SDAD1-AS1, SDAD1P1, SDAD1P4, SDC1, SDC2, SDC3, SDCBP, SDCBP2,
SDCBP2-AS1, SDCBP2P1, SDCBPP1, SDCBPP3, SDCCAG8, SDE2, SDF2, SDF2L1, SDF4, SDHA, SDHAF1, SDHAF2, SDHAF3, SDHAF4, SDHAP1, SDHAP2, SDHAP3, SDHAP4, SDHB, SDHBP1, SDHC, SDHD, SDK1, SDK1-AS1, SDK2,
SDR16C5, SDR16C6P, SDR39U1, SDR42E2, SDS, SDSL, SEC11A, SEC11C, SEC13, SEC14L1, SEC14L2, SEC14L3, SEC14L4, SEC14L5, SEC14L6, SEC16A, SEC1P, SEC22A, SEC22B, SEC22C, SEC23A, SEC23A-AS1, SEC23B, SEC23IP, SEC24A,
SEC24AP1, SEC24B, SEC24B-AS1, SEC24C, SEC24D, SEC31A, SEC31B, SEC61A1, SEC61A2, SEC61B, SEC61G, SEC61G-DT, SEC62, SEC63, SEC63P1, SEC63P2, SECISBP2, SECISBP2L, SECTM1, SEH1L, SEL1L, SEL1L2, SEL1L3, SELE, SELENBP1,
SELENOF, SELENOH, SELENOI, SELENOK, SELENOM, SELENON, SELENOO, SELENOOLP, SELENOP, SELENOS, SELENOT, SELENOV, SELENOW, SELL, SELP, SELPLG, SEM1, SEMA3A, SEMA3B, SEMA3C, SEMA3D, SEMA3E, SEMA3F, SEMA3G, SEMA4A,
SEMA4B, SEMA4C, SEMA4D, SEMA4F, SEMA4G, SEMA5A, SEMA5B, SEMA6A, SEMA6A-AS1, SEMA6B, SEMA6C, SEMA6D, SEMA7A, SEMG1, SENCR, SENP1, SENP2, SENP3, SENP5, SENP6, SENP7, SENP8, SEPHS1, SEPSECS, SEPTIN1,
SEPTIN10, SEPTIN11, SEPTIN2, SEPTIN3, SEPTIN4, SEPTIN4-AS1, SEPTIN5, SEPTIN6, SEPTIN7, SEPTIN7-DT, SEPTIN7P1, SEPTIN7P12, SEPTIN7P13, SEPTIN7P2, SEPTIN7P6, SEPTIN7P8, SEPTIN7P9, SEPTIN8, SEPTIN9, SEPTIN9-DT, SERAC1, SERBP1, SERF2, SERGEF, SERHL,
SERHL2, SERINC1, SERINC3, SERINC4, SERINC5, SERP1, SERP2, SERPINA1, SERPINA10, SERPINA11, SERPINA12, SERPINA2, SERPINA3, SERPINA4, SERPINA5, SERPINA6, SERPINA7, SERPINA9, SERPINB1, SERPINB10, SERPINB11, SERPINB13, SERPINB2, SERPINB3, SERPINB4,
SERPINB5, SERPINB6, SERPINB7, SERPINB8, SERPINB9, SERPINC1, SERPIND1, SERPINE1, SERPINE2, SERPINE3, SERPINF1, SERPINF2, SERPING1, SERPINH1, SERPINI1, SERPINI2, SERTAD1, SERTAD2, SERTAD3, SERTAD3-AS1, SERTAD4, SERTM1, SERTM2, SESN1, SESN2,
SESN3, SESTD1, SET, SETBP1, SETBP1-DT, SETD1A, SETD1B, SETD2, SETD3, SETD4, SETD5, SETD6, SETD9, SETDB1, SETDB2, SETMAR, SETP11, SETSIP, SETX, SEZ6, SEZ6L, SEZ6L2, SF1, SF3A1, SF3A2,
SF3A3, SF3A3P1, SF3B1, SF3B2, SF3B3, SF3B4, SF3B5, SF3B6, SFI1, SFMBT1, SFMBT2, SFN, SFPQ, SFR1, SFRP4, SFRP5, SFSWAP, SFT2D1, SFT2D2, SFT2D3, SFTA1P, SFTA2, SFTA3, SFTPA1, SFTPA2,
SFTPB, SFTPC, SFTPD, SFXN1, SFXN2, SFXN3, SFXN4, SFXN4P1, SFXN5, SGCA, SGCB, SGCD, SGCE, SGCZ, SGF29, SGIP1, SGK1, SGK2, SGK3, SGMS1, SGMS2, SGO1, SGO2, SGPL1, SGPP1,
SGPP2, SGSH, SGSM1, SGSM2, SGSM3, SGTA, SGTB, SH2B1, SH2B2, SH2B3, SH2D1A, SH2D1B, SH2D2A, SH2D3A, SH2D3C, SH2D4A, SH2D4B, SH2D5, SH2D6, SH2D7, SH3BGR, SH3BGRL, SH3BGRL2, SH3BGRL3, SH3BP1,
SH3BP2, SH3BP4, SH3BP5, SH3BP5-AS1, SH3BP5L, SH3D19, SH3GL1, SH3GL1P1, SH3GL2, SH3GL3, SH3GLB1, SH3GLB2, SH3KBP1, SH3PXD2A, SH3PXD2A-AS1, SH3PXD2B, SH3RF1, SH3RF2, SH3RF3, SH3TC1, SH3TC2, SH3TC2-DT, SH3YL1, SHANK1, SHANK2,
SHARPIN, SHB, SHBG, SHC1, SHC2, SHC3, SHC4, SHCBP1, SHCBP1L, SHD, SHE, SHF, SHFL, SHH, SHISA2, SHISA3, SHISA4, SHISA5, SHISA7, SHISA8, SHISA9, SHISAL1, SHISAL2A, SHISAL2B, SHKBP1,
SHLD1, SHLD2, SHLD2P1, SHLD3, SHMT1, SHMT2, SHOC1, SHOC2, SHOX2, SHPK, SHPRH, SHQ1, SHROOM1, SHROOM2, SHROOM3, SHROOM4, SHTN1, SI, SIAE, SIAH1, SIAH2, SIDT1, SIDT2, SIGIRR, SIGLEC1,
SIGLEC10, SIGLEC11, SIGLEC12, SIGLEC14, SIGLEC15, SIGLEC16, SIGLEC17P, SIGLEC5, SIGLEC6, SIGLEC7, SIGLEC8, SIGLEC9, SIGLECL1, SIGMAR1, SIK2, SIK3, SIKE1, SIL1, SIM1, SIMC1, SIN3A, SIN3B, SINHCAF, SIPA1, SIPA1L1,
SIPA1L1-AS1, SIPA1L2, SIPA1L3, SIRAL1, SIRAL2, SIRLNT, SIRPA, SIRPB1, SIRPB2, SIRPB3P, SIRPD, SIRPG, SIRPG-AS1, SIRT1, SIRT2, SIRT3, SIRT4, SIRT5, SIRT6, SIRT7, SIT1, SIVA1, SIX1, SIX2, SIX3,
SIX3-AS1, SIX4, SIX5, SIX6, SKA1, SKA2, SKA3, SKAP1, SKAP1-AS2, SKAP2, SKI, SKIC2, SKIC3, SKIC8, SKIDA1, SKIL, SKOR1, SKOR1-AS1, SKOR2, SKP1, SKP2, SLA, SLA2, SLAIN1, SLAIN2,
SLAMF1, SLAMF6, SLAMF7, SLAMF8, SLAMF9, SLBP, SLC10A1, SLC10A3, SLC10A4, SLC10A5, SLC10A7, SLC11A1, SLC11A2, SLC12A1, SLC12A2, SLC12A2-DT, SLC12A4, SLC12A5, SLC12A5-AS1, SLC12A6, SLC12A7, SLC12A8, SLC12A9, SLC12A9-AS1, SLC13A1,
SLC13A2, SLC13A3, SLC13A4, SLC13A5, SLC14A1, SLC14A2, SLC15A1, SLC15A2, SLC15A3, SLC15A4, SLC15A5, SLC16A1, SLC16A10, SLC16A11, SLC16A12-AS1, SLC16A13, SLC16A14, SLC16A2, SLC16A3, SLC16A4, SLC16A5, SLC16A6, SLC16A7, SLC16A8, SLC16A9,
SLC17A1, SLC17A2, SLC17A3, SLC17A4, SLC17A5, SLC17A6, SLC17A7, SLC17A8, SLC17A9, SLC18A1, SLC18A2, SLC18A2-AS1, SLC18B1, SLC19A1, SLC19A2, SLC19A3, SLC19A4P, SLC1A1, SLC1A2, SLC1A2-AS1, SLC1A3, SLC1A3-AS1, SLC1A4, SLC1A5, SLC1A6,
SLC1A7, SLC20A1, SLC20A2, SLC22A1, SLC22A10, SLC22A11, SLC22A13, SLC22A14, SLC22A15, SLC22A16, SLC22A17, SLC22A2, SLC22A20P, SLC22A23, SLC22A24, SLC22A25, SLC22A31, SLC22A4, SLC22A5, SLC22A7, SLC22A8, SLC23A1, SLC23A2, SLC23A3, SLC24A1,
SLC24A2, SLC24A3, SLC24A3-AS1, SLC24A4, SLC24A5, SLC25A1, SLC25A10, SLC25A11, SLC25A12, SLC25A13, SLC25A14, SLC25A15, SLC25A16, SLC25A17, SLC25A19, SLC25A1P5, SLC25A20, SLC25A21, SLC25A22, SLC25A23, SLC25A24, SLC25A25, SLC25A26, SLC25A27, SLC25A28,
SLC25A29, SLC25A3, SLC25A30, SLC25A32, SLC25A33, SLC25A34, SLC25A35, SLC25A36, SLC25A37, SLC25A38, SLC25A39, SLC25A39P2, SLC25A3P1, SLC25A4, SLC25A40, SLC25A42, SLC25A43, SLC25A44, SLC25A45, SLC25A46, SLC25A5, SLC25A5-AS1, SLC25A51, SLC25A52, SLC25A53,
SLC25A5P1, SLC25A5P5, SLC25A6, SLC25A6P3, SLC25A6P6, SLC26A1, SLC26A10P, SLC26A11, SLC26A2, SLC26A3, SLC26A4, SLC26A5, SLC26A5-AS1, SLC26A6, SLC26A7, SLC26A8, SLC26A9, SLC27A1, SLC27A2, SLC27A3, SLC27A4, SLC27A5, SLC27A6, SLC28A2-AS1, SLC29A1,
SLC29A2, SLC29A3, SLC29A4, SLC2A1, SLC2A1-DT, SLC2A10, SLC2A11, SLC2A12, SLC2A13, SLC2A14, SLC2A2, SLC2A3, SLC2A4, SLC2A4RG, SLC2A5, SLC2A6, SLC2A8, SLC2A9, SLC2A9-AS1, SLC30A1, SLC30A10, SLC30A2, SLC30A3, SLC30A4, SLC30A5,
SLC30A6, SLC30A6-DT, SLC30A7, SLC30A8, SLC30A9, SLC31A1, SLC31A2, SLC33A1, SLC33A2, SLC34A1, SLC34A2, SLC34A3, SLC35A1, SLC35A2, SLC35A3, SLC35A4, SLC35A5, SLC35B1, SLC35B2, SLC35B3, SLC35B4, SLC35C1, SLC35D1, SLC35D2, SLC35D3,
SLC35D4, SLC35E1, SLC35E2B, SLC35E3, SLC35E4, SLC35F1, SLC35F2, SLC35F3, SLC35F4, SLC35F5, SLC35F6, SLC35G1, SLC35G2, SLC35H1, SLC36A1, SLC36A3, SLC36A4, SLC37A1, SLC37A2, SLC37A3, SLC37A4, SLC38A1, SLC38A10, SLC38A11, SLC38A12,
SLC38A2, SLC38A2-AS1, SLC38A3, SLC38A4, SLC38A4-AS1, SLC38A5, SLC38A6, SLC38A7, SLC38A8, SLC38A9, SLC39A1, SLC39A10, SLC39A11, SLC39A12-AS1, SLC39A13, SLC39A13-AS1, SLC39A14, SLC39A2, SLC39A3, SLC39A4, SLC39A5, SLC39A6, SLC39A7, SLC39A8, SLC39A9,
SLC3A1, SLC3A2, SLC40A1, SLC41A1, SLC41A2, SLC41A3, SLC41A3-AS1, SLC43A1, SLC43A2, SLC43A3, SLC44A1, SLC44A2, SLC44A3, SLC44A3-AS1, SLC44A4, SLC44A5, SLC45A1, SLC45A2, SLC45A3, SLC45A4, SLC45A4-AS1, SLC46A1, SLC46A2, SLC46A3, SLC47A1,
SLC47A2, SLC48A1, SLC49A3, SLC49A4, SLC4A1, SLC4A11, SLC4A1AP, SLC4A1APP2, SLC4A2, SLC4A3, SLC4A4, SLC4A5, SLC4A7, SLC4A8, SLC4A8-AS1, SLC50A1, SLC51A, SLC51B, SLC52A2, SLC52A3, SLC5A1, SLC5A10, SLC5A11, SLC5A2, SLC5A3,
SLC5A4, SLC5A4-AS1, SLC5A5, SLC5A6, SLC5A9, SLC60A1, SLC60A2, SLC60A2-DT, SLC61A1, SLC66A1, SLC66A2, SLC66A3, SLC67A1, SLC67A1-AS, SLC67A2, SLC68A1, SLC68A2P, SLC6A1, SLC6A1-AS1, SLC6A11, SLC6A12, SLC6A13, SLC6A14P1, SLC6A14P3, SLC6A15,
SLC6A16, SLC6A17, SLC6A18, SLC6A2, SLC6A20, SLC6A4, SLC6A5, SLC6A6, SLC6A7, SLC6A8, SLC6A9, SLC71A1, SLC71A2, SLC71A3P, SLC75A1, SLC7A1, SLC7A10, SLC7A11, SLC7A11-AS1, SLC7A13, SLC7A14, SLC7A15P, SLC7A2, SLC7A2-IT1, SLC7A5,
SLC7A5-AS1, SLC7A5P1, SLC7A6, SLC7A6OS, SLC7A7, SLC7A8, SLC7A9, SLC8A1, SLC8A2, SLC8A3, SLC8B1, SLC9A1, SLC9A2, SLC9A3, SLC9A3-OT1, SLC9A3P2, SLC9A3P3, SLC9A4, SLC9A5, SLC9A6, SLC9A7, SLC9A7P1, SLC9A8, SLC9A9, SLC9B1,
SLC9B1P2, SLC9B2, SLC9C1, SLC9C2, SLC9D1, SLCO1A2, SLCO1B3, SLCO1C1, SLCO2B1, SLCO3A1, SLCO4A1, SLCO4A1-AS1, SLCO4C1, SLCO5A1, SLCO5A1-AS1, SLCO6A1, SLEAR, SLF1, SLF2, SLFN11, SLFN12, SLFN12L, SLFN13, SLFN14, SLFN5,
SLFNL1, SLFNL1-AS1, SLIRP, SLIRP-OT1, SLIT1, SLIT2, SLIT3, SLITRK2, SLITRK3, SLITRK4, SLITRK5, SLITRK6, SLK, SLMAP, SLN, SLPI, SLTM, SLU7, SLX4, SLX4IP, SLX9, SMAD1, SMAD1-AS1, SMAD1-AS2, SMAD2,
SMAD3, SMAD3-AS1, SMAD4, SMAD5, SMAD5-AS1, SMAD6, SMAD7, SMAD9, SMAGP, SMAP1, SMAP2, SMARCA1, SMARCA2, SMARCA4, SMARCA5, SMARCAD1, SMARCAD1-DT, SMARCAL1, SMARCB1, SMARCC1, SMARCC2, SMARCD1, SMARCD2, SMARCD3, SMARCE1,
SMARCE1P1, SMARCE1P2, SMARCE1P3, SMARCE1P5, SMARCE1P7, SMASR, SMBD1P, SMC1A, SMC1B, SMC2, SMC3, SMC4, SMC5, SMC6, SMCHD1, SMCO1, SMCO2, SMCO3, SMCO4, SMCP, SMCR2, SMCR8, SMDT1, SMG1, SMG1P1,
SMG1P3, SMG1P4, SMG1P5, SMG1P7, SMG5, SMG6, SMG7, SMG7-AS1, SMG8, SMG9, SMIM1, SMIM10, SMIM10L1, SMIM10L2A, SMIM10L2B, SMIM11P2, SMIM12, SMIM13, SMIM14, SMIM14-DT, SMIM15, SMIM15P2, SMIM18, SMIM19, SMIM2-AS1,
SMIM20, SMIM22, SMIM24, SMIM26, SMIM29, SMIM29-AS1, SMIM3, SMIM30, SMIM31, SMIM32, SMIM35, SMIM36, SMIM43, SMIM45, SMIM47, SMIM5, SMIM7, SMIM9, SMKR1, SMNDC1, SMNP, SMO, SMOC1, SMOX, SMPD1,
SMPD2, SMPD3, SMPD4, SMPD4BP, SMPD4P1, SMPDL3A, SMPDL3B, SMR3A, SMR3B, SMS, SMTN, SMTNL1, SMTNL2, SMU1, SMUG1, SMUG1-AS1, SMURF1, SMURF2, SMYD1, SMYD2, SMYD3, SMYD3-AS1, SMYD4, SMYD5, SNAI1,
SNAI2, SNAI3, SNAI3-AS1, SNAP23, SNAP23P1, SNAP25, SNAP25-AS1, SNAP29, SNAP47, SNAP91, SNAPC1, SNAPC2, SNAPC3, SNAPC4, SNAPC5, SNAPC5P1, SNAPIN, SNCA, SNCAIP, SNCAIP-AS2, SNCAIP-AS3, SNCB, SNCG, SND1, SNED1,
SNF8, SNHG1, SNHG10, SNHG11, SNHG12, SNHG15, SNHG16, SNHG17, SNHG19, SNHG20, SNHG21, SNHG25, SNHG26, SNHG28, SNHG29, SNHG3, SNHG31, SNHG32, SNHG33, SNHG35, SNHG4, SNHG5, SNHG7, SNHG8, SNIP1,
SNN, SNORA11B, SNORA11G, SNORA12, SNORA13, SNORA14A, SNORA14B, SNORA15, SNORA16A, SNORA16B, SNORA17A, SNORA17B, SNORA20, SNORA21, SNORA21B, SNORA23, SNORA24, SNORA24B, SNORA26, SNORA27, SNORA29, SNORA2B, SNORA30, SNORA30B, SNORA31,
SNORA33, SNORA37, SNORA38, SNORA38B, SNORA3A, SNORA3B, SNORA3C, SNORA40B, SNORA40C, SNORA41, SNORA41B, SNORA44, SNORA48, SNORA48B, SNORA49, SNORA50C, SNORA50D, SNORA51, SNORA53, SNORA56, SNORA57, SNORA58B, SNORA59A, SNORA5C, SNORA6,
SNORA60, SNORA61, SNORA63, SNORA64, SNORA65, SNORA67, SNORA68, SNORA70, SNORA70D, SNORA70F, SNORA70G, SNORA70H, SNORA70I, SNORA71A, SNORA71C, SNORA71D, SNORA71E, SNORA73, SNORA73A, SNORA73B, SNORA74, SNORA74A, SNORA74B, SNORA74C-1, SNORA75,
SNORA75B, SNORA77B, SNORA78, SNORA79, SNORA79B, SNORA7A, SNORA7B, SNORA8, SNORA80B, SNORA84, SNORA9, SNORC, SNORD100, SNORD101, SNORD102, SNORD104, SNORD105, SNORD105B, SNORD11, SNORD110, SNORD113-2, SNORD113-3, SNORD113-4, SNORD113-6, SNORD113-8,
SNORD114-16, SNORD114-18, SNORD114-19, SNORD114-20, SNORD114-21, SNORD114-23, SNORD114-24, SNORD114-29, SNORD114-5, SNORD114-7, SNORD115-13, SNORD115-25, SNORD115-3, SNORD115-30, SNORD115-37, SNORD115-40, SNORD115-7, SNORD116-1, SNORD116-14, SNORD116-16, SNORD116-2, SNORD116-20, SNORD116-25, SNORD116-29, SNORD116-9,
SNORD118, SNORD11B, SNORD12, SNORD121A, SNORD121B, SNORD127, SNORD12B, SNORD12C, SNORD13, SNORD13D, SNORD13P3, SNORD14B, SNORD14C, SNORD14D, SNORD14E, SNORD15A, SNORD15B, SNORD17, SNORD18C, SNORD19B, SNORD1A, SNORD1B, SNORD1C, SNORD2, SNORD21,
SNORD22, SNORD24, SNORD25, SNORD26, SNORD27, SNORD28, SNORD28B, SNORD29, SNORD31B, SNORD32A, SNORD33, SNORD35B, SNORD36B, SNORD36C, SNORD38A, SNORD38B, SNORD38C, SNORD38D, SNORD3G, SNORD3H, SNORD3J, SNORD3P1, SNORD41, SNORD42A, SNORD42B,
SNORD43, SNORD45A, SNORD45B, SNORD45C, SNORD46, SNORD48, SNORD49A, SNORD4B, SNORD5, SNORD50B, SNORD51, SNORD52, SNORD53B, SNORD54, SNORD55, SNORD56, SNORD57, SNORD58A, SNORD58B, SNORD59A, SNORD60, SNORD61, SNORD63, SNORD63B, SNORD64,
SNORD67, SNORD69, SNORD70, SNORD70B, SNORD72, SNORD73B, SNORD74B, SNORD8, SNORD82, SNORD83A, SNORD84, SNORD86, SNORD87, SNORD88C, SNORD89, SNORD9, SNORD90, SNORD92, SNORD93, SNORD95, SNORD96A, SNORD96B, SNORD97, SNORD99, snoZ196,
SNPH, SNRK, SNRNP200, SNRNP25, SNRNP27, SNRNP35, SNRNP40, SNRNP48, SNRNP70, SNRPA, SNRPA1, SNRPA1-DT, SNRPB, SNRPB2, SNRPBP1, SNRPC, SNRPCP16, SNRPD1, SNRPD2, SNRPD3, SNRPE, SNRPF, SNRPF-DT, SNRPFP3, SNRPFP4,
SNRPG, SNRPGP14, SNRPGP18, SNRPGP19, SNRPGP20, SNRPGP8, SNTA1, SNTB1, SNTB1-AS2, SNTB2, SNTG1, SNTG2, SNTN, SNU13, SNUPN, SNW1, SNX1, SNX10, SNX10-AS1, SNX11, SNX12, SNX13, SNX14, SNX15, SNX16,
SNX17, SNX18, SNX18P2, SNX18P27, SNX19, SNX2, SNX20, SNX21, SNX22, SNX24, SNX25, SNX25P1, SNX27, SNX29, SNX29P2, SNX2P1, SNX3, SNX30, SNX30-DT, SNX31, SNX32, SNX33, SNX4, SNX5, SNX6,
SNX7, SNX8, SNX9, SNX9-AS1, SOAT1, SOAT2, SOBP, SOCS1, SOCS2, SOCS2-AS1, SOCS3, SOCS3-DT, SOCS4, SOCS5, SOCS5P2, SOCS5P5, SOCS6, SOCS7, SOD1, SOD1P1, SOD2, SOD2P1, SOD3, SOHLH2, SON,
SORBS1, SORBS2, SORBS2-AS1, SORBS3, SORCS1, SORCS2, SORD, SORD2P, SORL1, SORL1-AS1, SORT1, SOS1, SOS2, SOST, SOSTDC1, SOWAHA, SOWAHB, SOWAHC, SOWAHD, SOX1, SOX12, SOX13, SOX18, SOX2, SOX2-OT,
SOX21, SOX30, SOX4, SOX5, SOX5-AS1, SOX6, SOX7-AS1, SOX8, SOX9, SOX9-AS1, SP1, SP100, SP110, SP140, SP140L, SP2, SP3, SP4, SP5, SP6, SP7, SP8, SP9, SPA17, SPAAR,
SPACA1, SPACA3, SPACA4, SPACA5, SPACA6, SPACA7, SPACA7BP, SPACA9, SPACDR, SPAG1, SPAG16, SPAG17, SPAG4, SPAG5, SPAG6, SPAG7, SPAG8, SPAG9, SPANXN2, SPARC, SPARCL1, SPART, SPART-AS1, SPAST, SPATA1,
SPATA12, SPATA13, SPATA13-AS1, SPATA17, SPATA17-AS1, SPATA18, SPATA2, SPATA20, SPATA21, SPATA22, SPATA24, SPATA25, SPATA2L, SPATA3, SPATA31G1, SPATA32, SPATA33, SPATA4, SPATA41, SPATA45, SPATA6, SPATA6L, SPATA7, SPATA8, SPATA8-AS1,
SPATA9, SPATC1, SPATC1L, SPATS1, SPATS2, SPATS2L, SPC24, SPC25, SPCS1, SPCS2, SPCS3, SPCS3-AS1, SPDEF, SPDL1, SPDYA, SPDYC, SPDYE4, SPECC1, SPECC1-DT, SPECC1L, SPECC1L-ADORA2A, SPECC1P2, SPEF1, SPEF2, SPEG,
SPEM1, SPEM2, SPEM3, SPEN, SPEN-AS1, SPESP1, SPG11, SPG21, SPHAR, SPHK1, SPHK2, SPI1, SPIB, SPIC, SPICE1, SPICP3, SPICP4, SPICP5, SPIDR, SPIN1, SPIN2A, SPIN2B, SPIN2P1, SPIN3, SPIN4,
SPINDOC, SPINK1, SPINK13, SPINK14, SPINK2, SPINK4, SPINK5, SPINK6, SPINK7, SPINK8, SPINK9, SPINT1, SPINT1-AS1, SPINT2, SPINT4, SPIRE1, SPIRE2, SPMAP2L, SPMIP1, SPMIP10, SPMIP11, SPMIP2, SPMIP3, SPMIP4, SPMIP5,
SPMIP6, SPMIP7, SPMIP8, SPMIP9, SPN, SPNS1, SPNS2, SPNS3, SPO11, SPOCD1, SPOCK1, SPOCK2, SPOCK3, SPON1, SPON2, SPOP, SPOPL, SPOUT1, SPP1, SPPL2A, SPPL2B, SPPL2C, SPPL3, SPPL3P1, SPR,
SPRED1, SPRED2, SPRED3, SPRING1, SPRING1P3, SPRR1B, SPRR2A, SPRR2B, SPRR2C, SPRR2D, SPRR2E, SPRR2F, SPRR2G, SPRR3, SPRR4, SPRTN, SPRY1, SPRY2, SPRY3, SPRY4, SPRYD3, SPRYD4, SPRYD7, SPSB1, SPSB3,
SPSB4, SPTA1, SPTAN1, SPTB, SPTBN1, SPTBN2, SPTBN4, SPTBN5, SPTLC1, SPTLC1P1, SPTLC1P5, SPTLC2, SPTLC3, SPTSSA, SPTSSB, SPTY2D1, SPX, SQLE, SQLE-DT, SQOR, SQSTM1, SRA1, SRARP, SRBD1, SRC,
SRCAP, SRCAP-AS1, SRCIN1, SRD5A1, SRD5A3, SRD5A3-AS1, SREBF1, SREBF2, SREK1, SREK1IP1, SREK1IP1P2, SRF, SRFBP1, SRGAP1, SRGAP2, SRGAP2B, SRGAP2C, SRGAP3, SRGAP3-AS3, SRGN, SRGNP1, SRI, SRI-AS1, SRL, SRM,
SRMS, SRP14, SRP14-DT, SRP14P3, SRP14P4, SRP14P5, SRP19, SRP54, SRP68, SRP68P1, SRP68P3, SRP72, SRP72P2, SRP9, SRPK1, SRPK2, SRPK2P1, SRPK3, SRPRA, SRPRB, SRPX, SRPX2, SRR, SRRD, SRRM1,
SRRM2, SRRM2-AS1, SRRM3, SRRM5, SRRT, SRSF1, SRSF10, SRSF11, SRSF12, SRSF2, SRSF3, SRSF4, SRSF5, SRSF6, SRSF7, SRSF8, SRSF8CP, SRSF9, SRXN1, SS18, SS18L1, SS18L2, SSB, SSBL3P, SSBL6P,
SSBP1, SSBP2, SSBP3, SSBP4, SSC4D, SSC5D, SSH1, SSH2, SSH3, SSMEM1, SSNA1, SSPN, SSPN-AS1, SSPOP, SSR1, SSR1P1, SSR1P2, SSR2, SSR3, SSR4, SSR4P1, SSRP1, SSTR1, SSTR2, SSTR3,
SSTR5, SSTR5-AS1, SSU72, SSU72-AS1, SSUH2, SSX13P, SSX2IP, ST13, ST13P12, ST13P15, ST13P4, ST14, ST18, ST18-AS3, ST20, ST20-MTHFS, ST3GAL1, ST3GAL2, ST3GAL3, ST3GAL3-AS1, ST3GAL4, ST3GAL5, ST3GAL6, ST6GAL1, ST6GAL2,
ST6GALNAC1, ST6GALNAC2, ST6GALNAC3, ST6GALNAC4, ST6GALNAC5, ST6GALNAC6, ST6GALNAC6-1, ST7-AS1, ST7-AS2, ST7-OT4, ST7L, ST8SIA1, ST8SIA3, ST8SIA4, ST8SIA5, ST8SIA5-DT, ST8SIA6, ST8SIA6-AS1, STAB1, STAB2, STAC, STAC2, STAC3, STAG1, STAG1-DT,
STAG2, STAG3, STAG3L1, STAG3L3, STAG3L4, STAG3L5P, STAM, STAM-DT, STAM2, STAMBP, STAMBPL1, STAP1, STAP2, STAR, STARD10, STARD13, STARD13-AS, STARD3, STARD3NL, STARD4, STARD4-AS1, STARD5, STARD6, STARD7, STARD9,
STAT1, STAT2, STAT3, STAT4, STAT4-AS1, STAT5A, STAT5B, STAT6, STAU1, STAU2, STAU2-AS1, STBD1, STC2, STEAP1, STEAP1B-AS1, STEAP2, STEAP2-AS1, STEAP3, STEAP4, STEEP1, STIL, STIM1, STIM1-AS1, STIM2, STIM2-AS1,
STIMATE, STIMATE-MUSTN1, STING1, STIP1, STK10, STK11, STK11IP, STK16, STK17A, STK17B, STK24, STK25, STK26, STK3, STK31, STK32A, STK32B, STK32C, STK33, STK35, STK36, STK38, STK38L, STK39, STK4,
STK4-DT, STK40, STKLD1, STMN1, STMN2, STMN3, STMN4, STMND1, STMP1, STN1, STOM, STOML1, STOML2, STON1, STON1-GTF2A1L, STON2, STOX1, STOX2, STPG1, STPG2, STPG3-AS1, STPG4, STRA6, STRA8, STRADA,
STRADB, STRAP, STRBP, STRIP1, STRIP2, STRIT1, STRN, STRN3, STRN4, STT3A, STT3A-AS1, STT3B, STUB1, STUB1-DT, STUM, STX10, STX11, STX12, STX16, STX16-NPEPL1, STX17, STX18, STX18-AS1, STX18-IT1, STX19,
STX1A, STX1B, STX2, STX3, STX4, STX5, STX5-DT, STX6, STX7, STX8, STXBP1, STXBP2, STXBP3, STXBP4, STXBP5, STXBP5-AS1, STXBP5L, STXBP6, STYK1, STYX, STYXL1, STYXL2, SUB1, SUCLA2, SUCLA2-AS1,
SUCLA2P2, SUCLG1, SUCLG2, SUCLG2-DT, SUCNR1, SUCO, SUDS3, SUFU, SUGCT, SUGCT-AS1, SUGP1, SUGP2, SUGT1, SUGT1-DT, SUGT1P1, SUGT1P3, SUGT1P4-STRA6LP, SUGT1P4-STRA6LP-CCDC180, SULF1, SULF2, SULT1A1, SULT1A2, SULT1B1, SULT1C2, SULT1C2P2,
SULT1C4, SULT1C5P, SULT1E1, SULT2B1, SULT6B1, SUMF2, SUMO1, SUMO2, SUMO2P13, SUMO2P14, SUMO2P15, SUMO2P19, SUMO3, SUMO4, SUN1, SUN2, SUN3, SUN5, SUOX, SUPT16H, SUPT16HP1, SUPT20H, SUPT3H, SUPT4H1, SUPT5H,
SUPT6H, SUPT7L, SUPV3L1, SURF1, SURF2, SURF4, SURF6, SUSD1, SUSD2, SUSD3, SUSD4, SUSD5, SUSD6, SUV39H1, SUV39H2, SUZ12, SV2A, SV2B, SVBP, SVEP1, SVIL, SVIL-AS1, SVIP, SVOP, SVOPL,
SWAP70, SWI5, SWSAP1, SWT1, SYAP1, SYBU, SYCE1, SYCE1L, SYCE2, SYCE3, SYCN, SYCP1, SYCP2, SYCP2L, SYCP3, SYDE1, SYDE2, SYF2, SYK, SYMPK, SYN1, SYN2, SYN3, SYNC, SYNCRIP,
SYNDIG1L, SYNE1, SYNE1-AS1, SYNE2, SYNE3, SYNE3-AS1, SYNE4, SYNGAP1, SYNGR1, SYNGR2, SYNGR3, SYNGR4, SYNJ1, SYNJ2, SYNJ2-IT1, SYNJ2BP, SYNJ2BP-COX16, SYNM, SYNPO, SYNPO2, SYNPO2L, SYNPO2L-AS1, SYNPR, SYNPR-AS1, SYNRG,
SYP, SYP-AS1, SYPL1, SYPL1P2, SYPL2, SYS1, SYS1-DBNDD2, SYT1, SYT11, SYT12, SYT13, SYT14, SYT15B, SYT16, SYT17, SYT2, SYT3, SYT4, SYT5, SYT6, SYT7, SYT8, SYT9, SYT9-AS1, SYTL1,
SYTL2, SYTL3, SYTL4, SYVN1, SZRD1, SZT2, SZT2-AS1, TAAR1, TAAR2, TAAR3P, TAAR7P, TAAR8, TAAR9, TAB1, TAB2, TAB2-AS1, TAB3, TAB3P1, TAC1, TAC4, TACC1, TACC2, TACC3, TACO1, TACR1,
TACR1-AS1, TACR2, TACSTD2, TADA1, TADA2A, TADA2B, TADA3, TAF1, TAF10, TAF11, TAF12, TAF13, TAF15, TAF1A, TAF1A-AS1, TAF1B, TAF1C, TAF1D, TAF1L, TAF2, TAF3, TAF4, TAF4B, TAF5, TAF5L,
TAF6, TAF6L, TAF7, TAF8, TAF9, TAF9B, TAFA1, TAFA2, TAFA4, TAFA5, TAFA5-AS1, TAFAZZIN, TAGAP, TAGAP-AS1, TAGLN, TAGLN2, TAGLN2P2, TAGLN3, TAL1, TAL2, TALDO1, TAMALIN, TAMM41, TANC1, TANC2,
TANGO2, TANGO6, TANK, TAOK1, TAOK2, TAOK3, TAP1, TAP2, TAPBP, TAPBPL, TAPT1, TAPT1-AS1, TARBP1, TARBP2, TARDBP, TARID, TARM1, TARS1, TARS2, TARS3, TAS1R1, TAS1R2, TAS1R3, TAS2R12P, TAS2R15P,
TAS2R16, TAS2R19, TAS2R2, TAS2R3, TAS2R30, TAS2R31, TAS2R38, TAS2R39, TAS2R41, TAS2R42, TAS2R46, TAS2R62P, TAS2R7, TASL, TASOR, TASOR2, TASP1, TAT, TAT-AS1, TATDN1, TATDN1P1, TATDN2, TATDN3, TAX1BP1, TAX1BP1-AS1,
TAX1BP3, TBATA, TBC1D1, TBC1D10A, TBC1D10B, TBC1D10C, TBC1D12, TBC1D13, TBC1D14, TBC1D15, TBC1D16, TBC1D17, TBC1D19, TBC1D2, TBC1D20, TBC1D22A, TBC1D22B, TBC1D23, TBC1D24, TBC1D25, TBC1D26, TBC1D29P, TBC1D2B, TBC1D30, TBC1D31,
TBC1D32, TBC1D3H, TBC1D3P1-DHX40P1, TBC1D3P5, TBC1D3P6, TBC1D3P7, TBC1D4, TBC1D5, TBC1D8, TBC1D8-AS1, TBC1D8B, TBC1D9, TBC1D9-AS1, TBC1D9B, TBCA, TBCB, TBCC, TBCCD1, TBCD, TBCEL, TBCK, TBILA, TBK1, TBKBP1, TBL1X,
TBL1XR1, TBL1Y, TBL2, TBL3, TBP, TBPL1, TBPL2, TBR1, TBX1, TBX10, TBX15, TBX18, TBX18-AS1, TBX19, TBX2, TBX20, TBX21, TBX3, TBX4, TBX6, TBXA2R, TBXAS1, TC2N, TCAF1, TCAIM,
TCAM1P, TCAP, TCEA1, TCEA1P4, TCEA2, TCEA3, TCEAL1, TCEAL4, TCEAL8, TCEAL9, TCEAL9P1, TCEANC, TCEANC2, TCERG1, TCERG1P2, TCF12, TCF15, TCF19, TCF20, TCF21, TCF23, TCF24, TCF25, TCF3, TCF4,
TCF7, TCF7L1, TCF7L1-IT1, TCF7L2, TCFL5, TCHH, TCHHL1, TCHP, TCIM, TCIRG1, TCL1A, TCN1, TCN2, TCOF1, TCP1, TCP10L, TCP11, TCP11L1, TCP11L2, TCP1P2, TCP1P3, TCTA, TCTN1, TCTN2, TCTN3,
TDG, TDH, TDO2, TDP1, TDP2, TDRD1, TDRD10, TDRD12, TDRD15, TDRD3, TDRD5, TDRD6, TDRD7, TDRD9, TDRG1, TDRKH, TDRKH-AS1, TDRP, TEAD1, TEAD2, TEAD3, TEAD4, TEC, TECPR1, TECPR2,
TECR, TECRL, TECTA, TECTB, TEDC1, TEDC2, TEDC2-AS1, TEF, TEFM, TEK, TEKT1, TEKT2, TEKT3, TEKT4, TEKT5, TELO2, Telomerase-vert, TEN1, TEN1-CDK3, TENM1, TENM2, TENM3, TENM4, TENM4-AS1, TENT2,
TENT4A, TENT4B, TENT5A, TENT5B, TENT5C, TENT5C-DT, TENT5D, TEP1, TEPSIN, TERB1, TERB2, TERC, TERF1, TERF2, TERLR1, TERT, TES, TESC, TESK1, TESK2, TESMIN, TESPA1, TET1, TET2, TET3,
TEX10, TEX101, TEX12, TEX13C, TEX13D, TEX14, TEX14BP, TEX15, TEX19, TEX2, TEX22, TEX26, TEX26-AS1, TEX261, TEX264, TEX29, TEX30, TEX35, TEX36-AS1, TEX38, TEX41, TEX44, TEX47, TEX48, TEX51,
TEX52, TEX53, TEX55, TEX9, TF, TFAM, TFAP2A, TFAP2B, TFAP2C, TFAP2D, TFAP2E, TFAP2E-AS1, TFAP4, TFB1M, TFB2M, TFB2MP1, TFCP2, TFCP2L1, TFDP1, TFDP2, TFDP3, TFE3, TFEB, TFEC, TFF3,
TFG, TFIP11, TFIP11-DT, TFPI, TFPI2, TFPT, TFR2, TFRC, TG, TGDS, TGFA, TGFA-IT1, TGFB1, TGFB1I1, TGFB2, TGFB3, TGFBI, TGFBR1, TGFBR2, TGFBR3, TGFBR3L, TGFBRAP1, TGIF1, TGIF2, TGIF2-RAB5IF
